Organism: Homo sapiens
Source: Enrichr library Jensen DISEASES
Set type: genes associated with a disease
Resource: http://diseases.jensenlab.org/

Genes (60):
- ALB (albumin)
- AP5B1 (adaptor related protein complex 5 subunit beta 1)
- C3 (complement C3)
- CALM1 (calmodulin 1)
- CALM2 (calmodulin 2)
- CALM3 (calmodulin 3)
- CD19 (CD19 molecule)
- CD2 (CD2 molecule)
- CD27 (CD27 molecule)
- CD4 (CD4 molecule)
- CD40 (CD40 molecule)
- CD40LG (CD40 ligand)
- CD58 (CD58 molecule)
- CD69 (CD69 molecule)
- CD79A (CD79a molecule)
- CD80 (CD80 molecule)
- CD83 (CD83 molecule)
- CD86 (CD86 molecule)
- CD8A (CD8 subunit alpha)
- CENPV (centromere protein V)
- CIAO3 (cytosolic iron-sulfur assembly component 3)
- CSF2 (colony stimulating factor 2)
- DDX41 (DEAD-box helicase 41)
- DPT (dermatopontin)
- EIF4G2 (eukaryotic translation initiation factor 4 gamma 2)
- ENPEP (glutamyl aminopeptidase)
- GRIA1 (glutamate ionotropic receptor AMPA type subunit 1)
- HTRA1 (HtrA serine peptidase 1)
- IFNG (interferon gamma)
- IL10 (interleukin 10)
- IL13 (interleukin 13)
- IL2 (interleukin 2)
- IL4 (interleukin 4)
- IL5 (interleukin 5)
- IL6 (interleukin 6)
- ITIH4 (inter-alpha-trypsin inhibitor heavy chain 4)
- LGALS4 (galectin 4)
- MBP (myelin basic protein)
- MGAM (maltase-glucoamylase)
- NANP (N-acetylneuraminic acid phosphatase)
- NAPA (NSF attachment protein alpha)
- NGF (nerve growth factor)
- NSF (N-ethylmaleimide sensitive factor, vesicle fusing ATPase)
- PVALB (parvalbumin)
- SLC29A3 (solute carrier family 29 member 3)
- SNAP23 (synaptosome associated protein 23)
- SNAP25 (synaptosome associated protein 25)
- STX3 (syntaxin 3)
- STX4 (syntaxin 4)
- SYN1 (synapsin I)
- TNF (tumor necrosis factor)
- VAMP1 (vesicle associated membrane protein 1)
- VAMP2 (vesicle associated membrane protein 2)
- VAMP3 (vesicle associated membrane protein 3)
- VAMP7 (vesicle associated membrane protein 7)
- VAPA (VAMP associated protein A)
- VTI1B (vesicle transport through interaction with t-SNAREs 1B)
- XK (X-linked Kx blood group antigen, Kell and VPS13A binding protein)
- ZNF729 (zinc finger protein 729)
- ZP3 (zona pellucida glycoprotein 3)

Gene set: Tetanus
